microRNA set: DNA metabolic process (GO:0006259)
Species: Rattus norvegicus
Database: miEAA, GO Annotations indirect mature

microRNAs (2):
- rno-miR-7a-5p
- rno-miR-7b
